Organism: Caenorhabditis elegans
Source: Gene Ontology annotations
Aspect: biological process
Evidence codes: IEA electronic annotation; IGI genetic interaction; IMP mutant phenotype

Genes annotated directly (6):
- wsp-1 (CRIB domain-containing protein): involved in, IGI with toca-1, toca-2 PMID:19798448; IMP PMID:19798448
- toca-2 (Transducer of Cdc42-dependent actin assembly protein 2 homolog): involved in, IGI with toca-1 PMID:19798448; IGI with toca-1, wsp-1 PMID:19798448; IGI with toca-1, wve-1 PMID:19798448; IMP PMID:19798448; 1 more
- toca-1 (Transducer of Cdc42-dependent actin assembly protein 1 homolog): involved in, IGI with wsp-1, toca-2 PMID:19798448; IGI with toca-2 PMID:19798448; IGI with toca-2, wve-1 PMID:19798448; IMP PMID:19798448; 1 more
- let-653 (Protein let-653): involved in, IMP PMID:27482894
- wve-1 (WH2 domain-containing protein;Wiskott-Aldrich syndrome protein family member): involved in, IGI with toca-1, toca-2 PMID:19798448; IMP PMID:19798448
- gex-3 (Membrane-associated protein gex-3): involved in, IMP PMID:19798448

GO term: embryonic ectodermal digestive tract morphogenesis
The process, occurring during the embryonic phase, by which the anatomical structures of the ectodermal digestive tract are generated and organized.
Identifier: GO:0048613
Parent terms: is a embryonic morphogenesis; part of embryonic digestive tract morphogenesis; part of ectodermal digestive tract morphogenesis; part of embryonic ectodermal digestive tract development
